microRNA set: PUDP
Species: Homo sapiens
Database: miEAA, miRTarBase mature

microRNAs (5):
hsa-miR-17-5p hsa-miR-98-5p hsa-miR-375-3p hsa-miR-106a-5p hsa-miR-346
